MRC1 (Saccharomyces cerevisiae): relations recorded in curated interaction databases

MRC1 interacts with CCR4 (BioGRID) [PMID 29158339]; CDC21 (IntAct/BioGRID) [PMID 19620285, 19661920, 19910927, 22325992, 25870112, 26255844]; CDC45 (IntAct/BioGRID) [PMID 12944972, 19515819, 19819872, 19913425, 21179020]; DBF4 (IntAct) [PMID 16554755]; MCM2 (IntAct/BioGRID) [PMID 15755447, 18851837, 19620285, 25870112]; MCM3 (IntAct/BioGRID) [PMID 15755447, 19620285, 19913425, 25870112]; MCM5 (IntAct/BioGRID) [PMID 21179020, 25870112]; MCM6 (BioGRID) [PMID 19620285, 25870112]; MCM7 (BioGRID) [PMID 25870112]; NAF1 (IntAct) [PMID 14690591]; PTH2 (IntAct) [PMID 16554755]; RAD53 (BioGRID) [PMID 17130285, 19457865]; SSA2 (IntAct) [PMID 19536198]; TAF9 (IntAct/BioGRID) [PMID 21734642]; VPS45 (IntAct) [PMID 16554755].